Mitral atresia
Homo sapiens, Enrichr library Rare Diseases GeneRIF Gene Lists

Set type: genes associated with a disease
Resource: https://www.ncbi.nlm.nih.gov/gene/about-generif

Genes (34):
CASR, CST3, DCHS1, FBN1, FBN2, FLNA, HAND1, HRAS, HSPG2, JAM3, KMT2D, MAP2K1, MAP2K2, MAP3K7, MECP2, MMP2, MPLKIP, MYBPC3, MYH7, NF1, NOTCH1, NPPB, PLAU, PPARGC1A, PTPN11,
SLC22A5, SMAD3, SMAD4, TBX2, TBX5, TGFBR1, TGFBR2, TNNI3, UBR1
